GO term: 3-hydroxyisobutyrate dehydrogenase activity
Species: Drosophila melanogaster
Database: Gene Ontology annotations
Description: Catalysis of the reaction: 3-hydroxy-2-methylpropanoate + NAD+ = 2-methyl-3-oxopropanoate + NADH + H+.
Identifier: GO:0008442
Parent terms: is a oxidoreductase activity, acting on the CH-OH group of donors, NAD or NADP as acceptor
Aspect: molecular function
Evidence codes: IBA biological aspect of ancestor; IEA electronic annotation; ISS sequence or structural similarity

Genes annotated directly (1):
- CG15093 (uncharacterized protein): enables, IEA; ISS; IBA
